# MGARP

Organism: Homo sapiens
Source: miEAA, miRTarBase mature

microRNAs (17):
hsa-miR-548ae-3p hsa-miR-548bb-3p hsa-miR-548e-5p hsa-miR-548aq-3p hsa-miR-548am-3p hsa-miR-361-5p hsa-miR-374a-3p hsa-miR-548z hsa-miR-548ac hsa-miR-548j-3p hsa-miR-548h-3p hsa-miR-548ah-3p hsa-miR-548x-3p hsa-miR-548d-3p hsa-miR-548aj-3p hsa-miR-6835-3p hsa-miR-2115-3p
